microRNA set: beta-1,3-galactosyl-O-glycosyl-glycoprotein beta-1,6-N-acetylglucosaminyltransferase activity (GO:0003829)
Species: Mus musculus
Database: miEAA, GO Annotations indirect mature

microRNAs (1):
mmu-miR-26a-5p
